mismatched DNA binding
Gallus gallus, Gene Ontology annotations

Binding to a double-stranded DNA region containing one or more mismatches.

Identifier: GO:0030983
Synonyms: mispair binding; mispaired DNA binding
Parent terms: is a double-stranded DNA binding
Child terms with annotated genes: DNA insertion or deletion binding (5); guanine/thymine mispair binding (2); adenine/guanine mispair binding (1)
Aspect: molecular function
Evidence codes: IBA biological aspect of ancestor; IEA electronic annotation

Genes annotated directly (4):
- APTX (aprataxin): enables, IBA
- MSH2 (mutS homolog 2): contributes to, IEA | enables, IEA
- MSH3 (mutS homolog 3): contributes to, IEA | enables, IEA
- MSH6 (mutS homolog 6): contributes to, IEA | enables, IEA

Genes annotated directly: enables, IEA (6):
A0A8V0XKC1 A0A8V0XL70 MLH1 PMS1 PMS2 SGF29

Further genes annotated to more specific terms (2):
- MUTYH (mutY DNA glycosylase)
- PCNA (proliferating cell nuclear antigen)
